Organism: Homo sapiens
Source: Enrichr library Enrichr Users Contributed Lists 2020
Set type: gene lists contributed by users
Resource: https://maayanlab.cloud/Enrichr

Genes (423):
ESRRG, KRAS, GALNT11, WFDC8, AIFM1, TMEM68, DDIT3, ELFN1, IDNK, CLEC1A, NUFIP2, SLC19A1, HAUS6, SLC35G2, TAB2, ZNF821, NRF1, MIB1, VANGL1, ZRANB3, OVOL1, KCNS3, ZHX2, PTEN, TNFAIP1,
FZD3, FERMT2, MSL2, ST3GAL1, GIMAP6, RASAL2, TNPO1, CREBRF, RASSF3, KCTD5, ALG13, SUMF2, DST, SLC16A1, PCDH15, UFM1, MITD1, FBRSL1, DUSP12, CKS1B, TNFSF12, E2F5, YWHAG, MAST4, FAM174A,
PHYHIPL, GPI, MOB1B, ITFG1, CAPN6, KIAA0040, ATXN3, MLEC, ASTE1, FNIP1, CACNB2, INPP5B, SLC6A19, PTAR1, CDK14, FAM169A, LIPA, CFTR, PTPRJ, CDK6, RAB27A, SCN7A, UBE2H, GLRB, EPB41L2,
RORA, PLCB4, NAV3, IPCEF1, MINDY2, MAGEB1, CSTA, ATAD1, SYT1, RNF19A, NRARP, GLCCI1, EIF4G3, CAMTA1, PHLDA2, ONECUT2, NEO1, PIK3R3, LRRTM4, CEP55, ZNF880, ITM2C, TMEM184B, PGBD1, TMED5,
MMP17, KIF17, SLC24A2, ARL4D, PDLIM5, ARMC8, SMARCD1, GYPE, ZFHX3, KHDRBS3, AKAP8, ROBO1, PRSS22, PITX2, GALNT7, MAGEB4, SRSF2, GTF2A1, PAXBP1, GPR137, KANSL1L, HIF3A, VPS4B, IDS, KLF9,
XCL2, MAP3K8, TRIM32, TNFAIP8, ZMYND8, TMED2, CCNG1, ANGPTL3, CUL2, ELAVL2, TTC23L, AP1S2, PLLP, TMEM212, TMEM108, ID4, PHOSPHO1, GABRA4, SYF2, KIAA1614, ATXN7L1, GLIS3, BLK, NRG1, NUP98,
SDC3, NUTF2, TCF3, OCLN, YPEL4, NUP62CL, DDHD2, SERBP1, MIS12, LRP6, SLC6A8, UPF2, TF, MMP8, STYX, CLCF1, BTF3L4, RAB11FIP2, FEM1C, NSA2, DNAJC5G, SBNO1, ATG2B, KLHL29, AGMO,
LEF1, PRPF40A, KAT6A, GRIK2, ANKRD34C, RAB1B, TMEM86A, RAB1C, CUL1, KLF12, BMP1, SPECC1, GTPBP8, TAF5, CDCA7, ATP8A1, TNFSF12-TNFSF13, GYPA, SLC39A9, LYPLA1, ACSL6, LYRM1, RP1, RMND5A, POU2F1,
ATAD2B, MICA, TCF21, ITSN1, FAM222B, PPP6C, GUCD1, PRTG, EIF4ENIF1, PDHA1, ZNF207, CCT2, XPO1, ARID2, SETD5, PSMC6, RAB21, ZNF618, EPHA8, SCAI, PPARGC1A, UBE2R2, PGBD2, METAP1, LHPP,
XIAP, STK38, TXNL1, EMX2, DIRAS1, DHX15, FRK, DDA1, MAT2A, GNPTG, R3HDM2, SYNPO2, CFHR3, TANK, SAP18, GNG12, TP53RK, OPN5, TSC1, COTL1, CBX5, CADM1, SOD2, KPNA2, TBC1D23,
TCF4, ARPC5, STX3, RAB8B, MTMR2, DCX, STOX2, GABRG2, BIRC8, RBM24, NR3C1, ZNF800, SLC2A2, JAK1, PPP1R14D, RBM12, EN2, RBM41, AAK1, NSMF, SERF2, PELI3, CLCN6, PPP1R12B, VAMP2,
LAMP3, ZBTB39, CD83, NEDD4, DOCK1, STC1, STARD7, MTA3, GPR34, UBXN4, STAM, FUT9, KIAA0408, STX16, TOP1, PRRG1, GYPB, UBN2, TADA1, TSPAN2, DIXDC1, PNRC1, CFHR4, CARTPT, ING2,
KITLG, G3BP1, SGK1, SMOC1, HAX1, TOMM7, LUC7L3, UBN1, TMEM38B, RP2, LRRC2, YWHAB, SLC36A3, GRM3, PROM2, DENND4C, TMEM115, STX5, YTHDF2, XCL1, FBXL5, GLS, NRBP1, SYNCRIP, CEP76,
SLC1A2, RANBP10, CPEB2, MED13L, HBEGF, GLTP, NFAT5, BOD1, MICB, CEP112, MXI1, TMEM151B, ACTR3, PCDH10, XRCC4, EFCAB14, ADAM28, CLEC16A, DCP1A, KCNB1, ZNF384, PLEKHA6, RUNX2, CRIPT, BAZ2A,
IGLL5, ERMN, TMEM243, CDS1, MAML3, SORBS1, CELF1, MGLL, ZFPM2, MBNL1, FST, MAGEB2, GLP2R, PHF6, PDE10A, MAP2K1, DDHD1, PCNA, ZMAT5, NECTIN1, IL1A, SLC39A13, TMUB2, DCLK3, BOD1L2,
AR, SP3, ADCYAP1, LRRC4, FAM3C, ZMYM2, TIPARP, SMPX, CAMK2A, AGO1, ASB15, PBX3, SLC25A5, HORMAD1, MPC1, AKAP1, RNF111, SP1, MAP2K4, FBN1, LSM12, GEM, SSH3, PAN3, EIF4G2,
LYVE1, KLK9, CXADR, GMFB, GLT8D2, CDC50B, HDHD2, ZIC1, FOXJ3, IGLL1, RALGPS1, RNF38, PDE4D, BNIP3, SLC15A4, NLRC5, CCL5, TSPAN18, KANSL1, PPP3R1, CCDC77, SMIM13, TESMIN

Set: miRNA Cluster
